Organism: Homo sapiens
Source: Enrichr library Jensen DISEASES Experimental 2025
Set type: genes associated with a disease
Resource: http://diseases.jensenlab.org/

Genes (2371):
AADACL4 ABCA1 ABCA12 ABCA7 ABCB8 ABCC9 ABCG5 ABCG8 ABHD14A ABHD14B ABHD16A ABHD2 ABI3 ABI3BP ABITRAM ABLIM2 ABLIM3 ABRA ACAD10 ACAN ACE ACOXL ACP1 ACRBP ACSF3
ACSM4 ACTC1 ACTG1 ACTL7A ACTL7B ACTL9 ACTN1 ACTR5 ACTRT3 ADAM10 ADAM15 ADAMTS1 ADAMTS10 ADAMTS13 ADAMTS15 ADAMTS17 ADAMTS18 ADAMTS19 ADAMTS6 ADAMTS8 ADAMTS9 ADAMTSL2 ADCYAP1 ADGRB2 ADGRB3
ADGRD1 ADGRL3 ADIPOR1 ADM2 ADORA1 ADPGK AEBP1 AEN AFAP1 AFAP1L1 AGAP3 AGAP5 AGBL2 AGBL3 AGER AGO2 AGO3 AGPAT1 AGXT AHCYL1 AIF1 AK1 AKAP1 AKAP6 AKT3
ALCAM ALDH1A2 ALDH2 ALDH9A1 ALG2 ALKAL2 ALX3 AMDHD2 AMFR AMPD2 ANAPC1 ANAPC11 ANGPT1 ANGPT2 ANGPTL2 ANGPTL8 ANK2 ANKAR ANKH ANKHD1 ANKLE2 ANKRD30A ANKRD44 ANKRD50 ANKRD54
ANKRD55 ANO2 ANTXR1 ANXA11 ANXA4 ANXA9 AOC1 AOPEP AP2A2 AP5Z1 APBB1 APBB2 APBB3 APOBEC2 APOC1 APOC2 APOC4 APOE APOM APP APTX AQP9 ARCN1 AREL1 ARFRP1
ARHGAP1 ARHGAP20 ARHGAP21 ARHGAP32 ARHGAP40 ARHGAP45 ARHGEF12 ARHGEF16 ARHGEF28 ARHGEF3 ARHGEF39 ARHGEF40 ARID3A ARL16 ARL4C ARMC10 ARMC6 ARMS2 ARNT2 ARPC5L ARSA ARSJ ARVCF AS3MT ASB3
ASIC3 ASNSD1 ASPM ASPRV1 ASPSCR1 ASS1 ASTN2 ASXL3 ATAD2B ATF6B ATF7IP2 ATG13 ATG16L1 ATG4B ATG9B ATIC ATN1 ATP1B2 ATP2B1 ATP2C1 ATP5F1C ATP6V0A4 ATP6V0C ATP6V1F ATP6V1G2
ATP8B2 ATRNL1 ATXN1 ATXN2 AZU1 B3GALT4 B3GAT1 B3GLCT B4GALNT2 BABAM2 BAG6 BAHCC1 BAIAP2L2 BANF1 BARD1 BAZ2B BBIP1 BBS4 BBS9 BCAM BCAR1 BCAR3 BCAS3 BCL11B BCL2L13
BDNF BET1L BFSP1 BGLAP BICC1 BID BIN1 BLM BLOC1S1 BLVRB BMP2 BMPER BNC2 BNIP1 BNIPL BOLL BORCS5 BORCS7 BORCS8 BPI BRAP BRD3OS BTBD16 BTBD9 BTNL2
BTRC BUB1 C10orf105 C10orf143 C10orf53 C11orf68 C12orf57 C12orf71 C14orf39 C17orf107 C19orf38 C19orf47 C1orf105 C1orf141 C1orf53 C1orf56 C1QTNF9B C2 C20orf203 C22orf42 C2orf80 C3 C4A C4B C5orf15
C6orf15 C6orf47 C8B C9 C9orf72 CA10 CA5A CA9 CABLES2 CACFD1 CACHD1 CACNA1A CACNA2D2 CACNA2D3 CACNB2 CADM1 CADM2 CALD1 CALU CAMK1D CAMK1G CAMK2D CAMK2G CAMKMT CAMSAP2
CAMTA1 CAMTA2 CAPRIN2 CAPS CAPZA1 CAPZA2 CARD18 CARF CARM1 CASP6 CASP7 CAST CASTOR1 CATSPER1 CATSPERD CAV1 CAV2 CAVIN3 CBFA2T3 CBLC CBX1 CCDC117 CCDC122 CCDC136 CCDC137
CCDC141 CCDC148 CCDC167 CCDC171 CCDC3 CCDC68 CCDC71L CCDC85B CCDC91 CCDC92 CCHCR1 CCKBR CCND1 CCND2 CCNF CCR9 CCT3 CD14 CD151 CD163 CD163L1 CD34 CD4 CD46 CD63
CD68 CD86 CDC123 CDC27 CDC37 CDC42BPA CDC42SE1 CDC50A CDC5L CDC7 CDCA3 CDCA7 CDCA8 CDH11 CDH15 CDH23 CDH4 CDK10 CDK15 CDK5 CDK5RAP3 CDKAL1 CDKN1A CDKN1C CDKN2A
CDKN2B CDKN2C CELF1 CELF2 CEMP1 CEND1 CENPA CENPX CEP128 CEP72 CEP97 CER1 CERS2 CETN1 CETP CFAP300 CFAP47 CFB CFD CFDP1 CFH CFHR1 CFHR2 CFHR3 CFHR4
CFHR5 CFI CFL1 CH25H CHAT CHCHD1 CHD4 CHEK2 CHFR CHIC2 CHID1 CHKB CHMP4C CHMP7 CHRAC1 CHRM3 CHRNA1 CHRNA3 CHRNA5 CHRNB1 CHRNE CHST1 CHST6 CHSY3 CIB4
CITED1 CKAP5 CKS1B CLDN11 CLEC4C CLIC1 CLIC5 CLIC6 CLK2 CLPTM1 CLPTM1L CLRN1 CLRN2 CLU CLUH CLUL1 CMAS CMIP CMSS1 CMTR1 CNEP1R1 CNGA4 CNN2 CNNM2 CNOT10
CNTF CNTNAP5 COBL COBLL1 COCH COL10A1 COL11A1 COL11A2 COL15A1 COL16A1 COL22A1 COL24A1 COL4A1 COL4A2 COL4A3 COL4A4 COL5A2 COL8A1 COL8A2 COLEC12 COLGALT1 COMMD7 COMT COPS5 COPS7A
COPZ2 COQ7 CORO1C COX7A2 CPN1 CPNE5 CPS1 CPT1B CPVL CPZ CR1 CR1L CR2 CRACR2A CRACR2B CRAMP1 CRBN CREB3 CREB5 CREBL2 CREBRF CRHR1 CRIP3 CROCC2 CRTAC1
CRTC3 CRYGA CRYGB CRYGC CRYGD CRYL1 CSNK2B CST6 CTBP2 CTLA4 CTNNA3 CTNNAL1 CTNND1 CTPS1 CTRB1 CTRB2 CTSA CTSW CTTNBP2 CTXND2 CUL4A CUL9 CWC27 CYB561 CYB561D2
CYB5R1 CYP20A1 CYP21A2 CYP26A1 CYP26C1 CYP4A22 CYP4V2 CYTL1 CYYR1 D2HGDH DAB1 DAB2 DAPP1 DBH DBNL DCAF12L2 DCAF5 DCAF7 DCDC2C DCLRE1A DCST1 DCST2 DCXR DDAH2 DDB2
DDC DDHD1 DDR1 DDR2 DDX39B DEFA1 DEFA4 DEFA6 DEFB1 DEFB112 DEMA1 DENND1B DENND3 DGKD DGKG DHRS3 DHTKD1 DHX15 DIAPH3 DLC1 DLEU7 DMAC1 DMBT1 DMPK DMRTA1
DMWD DNAH10 DNAH2 DNAJB14 DNAJC14 DNAJC2 DNALI1 DNM2 DNM3 DNMBP DNPH1 DOCK6 DPM2 DPM3 DPP9 DPT DPYS DPYSL3 DRAM1 DRAP1 DSCAM DTYMK DUS1L DUS3L DUSP16
DUSP18 DUT DXO DYNC1H1 DYNC2LI1 DYNLRB2 DYNLT1 DYRK1A DYSF EBF3 ECHDC3 EDNRA EFCAB11 EFCAB13 EFEMP1 EFEMP2 EFNA1 EFNA3 EFNA4 EFNB3 EGFL8 EGFR EGLN3 EHBP1L1 EHMT2
EIF1AD EIF3F EIF3L EIF4A1 EIF4E3 EIF4EBP3 ELANE ELP1 EMCN EMID1 EML6 EMP2 ENDOG ENG ENO2 ENO3 ENO4 ENOSF1 ENOX1 ENPP6 ENTPD8 EPB41L3 EPDR1 EPHA10 EPHA7
EPHX2 EPS15 EPS8L3 ERAP1 ERAP2 ERC1 ERCC6L ERG ERG28 ESR2 ETFA ETS1 ETV1 ETV5 EVX2 EWSR1 EXD3 EXOC2 EXOC6 EXT1 EYA2 EYA4 F11 F13B F2
FAAP100 FAF1 FAM110B FAM110C FAM114A1 FAM114A2 FAM117A FAM117B FAM135B FAM13A FAM13B FAM163B FAM181B FAM185A FAM187B FAM20C FAM221B FAM53B FAM89B FANCA FANCI FASN FASTK FAT3 FAT4
FBN1 FBXL13 FBXL17 FBXO32 FBXO46 FCF1 FDPS FDX1 FDX2 FEM1A FER FERD3L FERMT2 FES FGA FGB FGD5 FGD6 FGF11 FGF18 FGF19 FGF23 FGF4 FGG FHIT
FHL3 FHL5 FIBP FICD FIGN FILIP1 FILIP1L FKBP7 FKBPL FLAD1 FLI1 FLNB FLNC FLOT1 FLT1 FLVCR2 FMNL2 FMO1 FMO4 FN1 FNBP1L FNBP4 FNDC11 FNDC3B FOSL1
FOXA3 FOXC1 FOXC2 FOXF1 FOXF2 FOXK1 FOXL1 FOXP4 FOXQ1 FREM1 FRK FRMD4A FRMD8 FSCN2 FTO FUBP3 FURIN FUT3 FUT5 FUT6 FXR2 FXYD1 FXYD3 FXYD5 FXYD7
FYB1 FZD4 FZD7 GABPA GABPB2 GABRA2 GABRG1 GADD45B GAL3ST1 GAL3ST2 GALNT4 GALR3 GAPDH GAR1 GARNL3 GAS2L1 GAS7 GATA5 GATD1 GBA2 GBGT1 GCAT GCFC2 GCK GDF11
GFER GFPT1 GGA1 GIMAP5 GIN1 GIPR GJA3 GJA5 GJA8 GJB2 GJB6 GJD2 GLB1L2 GLIS1 GLIS3 GLMP GLP2R GLRX5 GLS GLTPD2 GLYAT GMCL1 GMDS GMEB2 GMPR
GMPS GNAI2 GNAI3 GNAO1 GNAT1 GNAT2 GNB1L GNB3 GNG2 GNGT2 GNL2 GNPNAT1 GOLGA1 GOLGA3 GOLIM4 GORAB GOSR2 GP1BA GPANK1 GPBP1L1 GPR108 GPR139 GPR141 GPR162 GPR25
GPR27 GPR62 GPR78 GPR88 GPRC5B GPS1 GPSM3 GPX4 GRB10 GRIA1 GRIA4 GRID2 GRIK4 GRIN3B GRM3 GRM5 GRM8 GRTP1 GSDMC GSR GSTM1 GSTM2 GSTM3 GSTM4 GSTM5
GSX2 GTF2A1 GTF2E2 GTF2H5 H1-0 H1-8 H2AZ1 HACE1 HAMP HARBI1 HBA2 HBM HBZ HCN3 HCN4 HCRTR1 HDAC8 HDAC9 HDDC3 HEATR3 HELZ2 HERC2 HERPUD1 HGS HHEX
HINT2 HIPK4 HLA-A HLA-B HLA-C HLA-DOB HLA-DPB1 HLA-DQA1 HLA-DQA2 HLA-DQB2 HLA-DRA HLA-DRB1 HLA-DRB5 HLA-F HLA-G HMCN2 HMGA2 HMGCS2 HMX1 HNRNPC HORMAD2 HOXB13 HOXB3 HOXB4 HOXB5
HOXB6 HOXB7 HOXB8 HOXB9 HOXD10 HOXD11 HOXD12 HOXD13 HOXD8 HOXD9 HPDL HS3ST6 HSCB HSD17B12 HSD17B7 HSD17B8 HSF2 HSF5 HSPA12A HSPA1A HSPA1B HSPA1L HSPH1 HTR3A HTRA1
HUS1B HYAL1 HYAL2 HYAL3 HYDIN HYKK ICA1L ICAM1 ICAM3 ICAM4 ICAM5 ICOS IDE IDH1 IER3 IFFO1 IFIT2 IFIT3 IFITM1 IFITM2 IFITM3 IFITM5 IFNA1 IFNA13 IFNA2
IFNA5 IFNA6 IFNA8 IFNAR1 IFNAR2 IFNK IFRD2 IFT122 IFT140 IFT20 IFT43 IFT46 IGF1R IGF2BP2 IGSF11 IK IL10RB IL12RB2 IL23R IL34 IL6R ILDR1 ILRUN IMPA1 IMPG1
INA INAVA ING4 ING5 INHBA INPP5B INTS13 IQCF1 IQCF2 IQCF3 IQCF5 IQCK IQGAP1 IREB2 IRF1 IRF4 IRX4 ISCA2 ISCU ISG20 ISL2 ITGA1 ITGA7 ITGA9 ITGB3
ITGB5 ITIH2 ITPR2 IZUMO3 JAK1 JAKMIP2 JAZF1 JCAD JPH3 JPT2 KALRN KANK2 KAT7 KAZN KBTBD8 KCNAB1 KCNH2 KCNH6 KCNJ1 KCNJ5 KCNJ6 KCNJ8 KCNK13 KCNK16 KCNK17
KCNK3 KCNK5 KCNK7 KCNK9 KCNMA1 KCNN2 KCNN3 KCNQ1 KCNT2 KCP KDM4B KDM4C KIAA1549 KIAA1614 KIAA1755 KIAA2012 KIF11 KIN KL KLB KLF12 KLF5 KLF7 KLHDC4 KLHDC7B
KLHL22 KLHL27 KLHL29 KLHL38 KLHL9 KLKB1 KMT2A KMT2E KNOP1 KPTN KREMEN1 KRTAP10-1 KRTAP10-2 KRTAP11-1 KRTAP21-1 KRTAP21-2 KRTAP21-3 KRTAP7-1 KRTAP8-1 KRTCAP2 KSR2 KYAT1 L2HGDH LAG3 LAMA5
LAMB3 LAMP1 LAMTOR3 LAP3 LDHD LDLR LENEP LGALS1 LGI4 LHPP LHX9 LIAS LIF LIME1 LIN28B LINGO1 LINGO2 LINGO3 LIPA LIPC LKAAEAR1 LMBRD1 LMF1 LMF2 LMNA
LMNB2 LMO1 LMO7 LMX1A LMX1B LNPK LOXHD1 LOXL1 LOXL2 LOXL4 LPA LPAR5 LPCAT2 LPO LPP LPXN LRAT LRATD1 LRIG1 LRIG2 LRIT3 LRMDA LRP1 LRP12 LRPPRC
LRRC17 LRRC23 LRRC3 LRRC31 LRRC32 LRRC34 LRRC37A2 LRRC45 LRRC8A LRRIQ4 LRRN2 LRRTM3 LRRTM4 LSM2 LSM7 LSM8 LSMEM2 LSR LST1 LTA LTB LTBP1 LTBP2 LTBP3 LTO1
LY6G5B LY6G5C LY6G6C LY6G6D LY6G6F LYPLAL1 LZTFL1 MAB21L4 MADD MAF MAFG MAGI2 MAGI3 MAML2 MAN2A2 MAP1S MAP2K5 MAP3K11 MAP7D1 MAPK8IP2 MAPK8IP3 MAPKAPK5 MARS2 MAST2 MATN1
MB21D2 MC1R MCCD1 MCMDC2 MCPH1 MCUB MDC1 MDFI MDFIC2 MDGA1 MDM4 ME3 MECOM MED12L MED15 MED16 MED22 MED28 MED30 MEF2B MEIOB MEIS1 MEIS3 MEPCE MET
METTL15 MFF MGMT MGST3 MICAL2 MICAL3 MICALL2 MICB MINAR2 MINDY1 MINDY2 MINK1 MIOX MIPEP MISO1 MISP MLF2 MLLT10 MLLT11 MMP1 MMP10 MMP12 MMP13 MMP2 MMP20
MMP27 MMP3 MMP7 MMP8 MMP9 MOB3B MOBP MOV10 MPDU1 MPG MPIG6B MPO MR1 MRPL12 MRPL19 MRPL36 MRPL4 MSI2 MSMP MSRB1 MTAP MTBP MTCH2 MTERF4 MTFR2
MTHFSD MTMR11 MTMR2 MTMR3 MTMR7 MTMR9 MTNR1B MTSS2 MTUS1 MTX1 MUC1 MUS81 MUSTN1 MUTYH MVB12B MXD1 MYADML2 MYBPC3 MYDGF MYEOV MYH13 MYH8 MYL4 MYL7 MYMK
MYNN MYO16 MYO1A MYO1F MYO6 MYOC MYOCOS MYOG MYOZ1 MYSM1 MYT1 NAA80 NAB1 NAB2 NANOG NANOGNB NAPA NAPEPLD NAT2 NBAS NBEAL1 NCAN NCAPD2 NCAPH2 NCOA5
NCOR2 NCR3 NDC1 NDRG2 NDST2 NDST3 NDST4 NDUFA10 NDUFA11 NDUFA12 NDUFA2 NDUFAF6 NDUFB10 NDUFS6 NECTIN2 NEDD4 NEGR1 NELFB NELFE NEMP1 NEMP2 NEO1 NEU1 NEU4 NEURL1
NEURL2 NFE2L1 NFIA NFKBIL1 NFYA NHLRC2 NIBAN3 NID2 NINJ2 NIPSNAP3B NKX2-5 NLGN1 NLGN2 NLK NLRC5 NLRP10 NLRP6 NME5 NME8 NNMT NOA1 NOC3L NOL12 NOL4 NOL4L
NOP2 NOS1 NOS3 NOTCH4 NOTUM NOX4 NOXA1 NOXO1 NPAS2 NPAS3 NPB NPBWR2 NPC2 NPLOC4 NPM1 NPR2 NPRL2 NPRL3 NPW NR1H3 NR2C1 NR2C2 NR2C2AP NR2E3 NR5A2
NR6A1 NRARP NRIP1 NRP2 NRTN NSMCE4A NSMF NSUN6 NT5C1B NT5C2 NT5DC1 NTHL1 NTN3 NUBPL NUDT5 NUDT7 NUP160 NUP37 NXPE2 NXPE3 NXPH4 NYAP1 NYAP2 OARD1 OAS1
OAS2 OAS3 OBP2B OCA2 OGDHL OLFM3 OLFML2A OMA1 OPCML OPN1SW OR10A3 OR10P1 OR4A47 OR4A5 OR4C11 OR4C15 OR4C16 OR4C3 OR4C46 OR4C5 OR4C6 OR4P4 OR4S1 OR4S2 OR5AU1
OR5B21 ORC5 ORMDL2 OSBPL9 OSM OSR1 OTUD7B OTULIN OXLD1 OXR1 P3H3 P4HA2 PAFAH1B1 PALM PAM PAN3 PAPOLB PAQR6 PARD3 PARD3B PARN PARP3 PARPBP PARVA PBX2
PBXIP1 PCBP4 PCDH7 PCID2 PCIF1 PCK1 PCLO PCMTD1 PCMTD2 PCNX3 PCSK2 PCSK5 PCSK6 PCYT1B PCYT2 PDCD1 PDCD4 PDE3A PDE4A PDE6G PDE7B PDE9A PDGFB PDGFRA PDGFRL
PDLIM4 PDPK1 PDXP PDZK1IP1 PEF1 PELO PES1 PFN1 PGAM2 PGAM5 PGGHG PHACTR1 PHF20 PHGDH PHLDB1 PHOSPHO1 PHTF2 PIANP PIBF1 PICK1 PIDD1 PIGC PIK3C2A PIK3C2B PIK3CG
PIK3R4 PIKFYVE PILRA PILRB PIN4 PIP5KL1 PITPNA PITX2 PJVK PKD1 PKD2L2 PKHD1 PKLR PKN3 PKP4 PLA2G12A PLA2G6 PLAC9 PLAU PLCE1 PLCG2 PLCH1 PLCL1 PLD2 PLD3
PLEKHA1 PLEKHA3 PLEKHA7 PLEKHH2 PLEKHS1 PLG PLPPR3 PLRG1 PLTP PLXNA2 PLXND1 PMCH PMEPA1 PMF1 PML PMPCB PMVK PNPLA2 PNPLA7 PNPO PNPT1 POC1B POFUT4 POLA1 POLD2
POLDIP2 POLG POLM POLR1C POLR2A POLR2B POLR2E POLR2F POLR2L POLR3B POLR3K POU2F3 POU3F1 POU4F2 POU5F1 POU6F2 PPARGC1A PPFIA4 PPIP5K2 PPM1A PPM1J PPP1R12B PPP1R16B PPP1R35 PPP1R42
PPP2R5C PPP4R3B PPP6R2 PPT2 PRAC1 PRAC2 PRC1 PRDM16 PRDM2 PRKAG2 PRKCE PRKRA PRL PRMT8 PRND PRNP PROK2 PRPF40A PRPF8 PRR15L PRR22 PRRC2A PRRC2C PRRT1 PRRX1
PRSS23 PRTFDC1 PRTG PRTN3 PRUNE1 PRX PSAP PSD3 PSMA4 PSMB6 PSMC2 PSMC3 PSMD13 PSORS1C1 PSORS1C2 PTBP1 PTCD2 PTCH1 PTHLH PTK2 PTK2B PTMS PTPN1 PTPN11 PTPRD
PTPRG PTPRK PTPRS PURG PXMP2 PYCR1 PYGO2 QDPR QPCTL QTMAN QTRT1 R3HCC1 R3HCC1L R3HDM4 RAB27B RAB44 RAC3 RAD51B RAD52 RADIL RALGPS1 RAN RANBP17 RANBP3 RAP1GAP2
RAPSN RARB RASGRP3 RASL10A RASL11B RASSF1 RASSF2 RAVER1 RAVER2 RBAK RBBP8NL RBM20 RBM39 RBPMS RC3H1 RCCD1 RCVRN RDH5 REC114 REELD1 REG4 RELA RELB RELCH RELN
RERE REST RFC5 RFLNA RFNG RFPL2 RFTN2 RFX4 RFXANK RGP1 RGS19 RHBDD1 RHBDD3 RHBDF1 RHEB RHO RHOC RIC3 RIC8A RIC8B RILP RIMS2 RIN2 RING1 RLBP1
RNASE8 RNF144A RNF151 RNF167 RNF43 RNF5 ROBO2 ROR1 RORA RP1 RPE65 RPEL1 RPGRIP1L RPH3A RPL24 RPL3 RPL31 RPL35 RPL3L RPL7A RPL9 RPLP2 RPRD1B RPRML RPS13
RPS18 RPS2 RPS21 RPS4X RPSA RRH RRP9 RSBN1L RSPH6A RSPO1 RSRC1 RTEL1 RTL10 RTP5 RTRAF RUNX1 RUNX2 RUSC1 RXRB SAG SAMD12 SAMD5 SAMD7 SARDH SARM1
SARNP SART1 SART3 SASH1 SAT2 SAYSD1 SBF1 SBF2 SBNO2 SCAMP3 SCAPER SCARA3 SCARF1 SCARF2 SCFD2 SCG2 SCGB1C1 SCMH1 SCN1A SCN3A SCN7A SCN9A SCYGR1 SCYL1 SDR42E1
SEBOX SEC14L3 SEC14L4 SEC14L6 SEC24C SEC61A2 SEC61B SEC61G SELPLG SEMA3B SEMA3C SEMA3E SEMA3F SEMA4A SEMA6D SENP3 SEPTIN7 SERAC1 SERPINA1 SERPINA10 SERPINA11 SERPINA6 SERPINA9 SERPINC1 SERTAD1
SERTAD3 SETD3 SETDB1 SF3A3 SF3B1 SF3B3 SF3B4 SFMBT1 SFRP4 SGCZ SGK3 SGSM2 SH2B3 SH2D3A SH3BP1 SH3BP4 SH3PXD2A SH3YL1 SHBG SHC1 SHE SHMT2 SHTN1 SIPA1 SIRT3
SIRT7 SIX1 SIX2 SIX3 SIX4 SIX5 SIX6 SKAP1 SKIDA1 SKIL SKOR1 SKP1 SLC10A5 SLC10A7 SLC12A3 SLC12A5 SLC13A2 SLC15A2 SLC16A8 SLC18A3 SLC22A3 SLC22A31 SLC22A4 SLC22A5 SLC22A7
SLC24A3 SLC24A5 SLC25A10 SLC25A11 SLC25A16 SLC25A22 SLC25A24 SLC25A26 SLC25A38 SLC25A42 SLC25A44 SLC25A45 SLC26A5 SLC2A12 SLC2A14 SLC2A3 SLC2A4RG SLC2A6 SLC30A10 SLC30A8 SLC32A1 SLC33A1 SLC35A4 SLC35B1 SLC35E4
SLC35F6 SLC35G6 SLC37A1 SLC38A11 SLC38A3 SLC39A12 SLC39A13 SLC39A7 SLC40A1 SLC43A2 SLC44A4 SLC45A1 SLC46A1 SLC47A1 SLC4A2 SLC50A1 SLC5A4 SLC67A1 SLC6A15 SLC6A17 SLC6A18 SLC6A19 SLC6A20 SLC6A3 SLC7A14
SLC7A5 SLC8A2 SLC9A3 SLCO1A2 SLCO1B1 SLCO3A1 SLCO4C1 SLCO6A1 SLFNL1 SLK SLMAP SMAD6 SMARCA2 SMARCA4 SMG1 SMG5 SMG6 SMIM14 SMIM18 SMPD1 SNCAIP SNED1 SNIP1 SNRNP25 SNRNP27
SNRPC SNRPD2 SNTB1 SNX11 SNX16 SNX32 SORCS2 SOS2 SOX10 SOX15 SOX17 SOX8 SP2 SP6 SPAG7 SPAG8 SPATA13 SPATA16 SPATA25 SPATA2L SPATA33 SPC24 SPCS3 SPDYE1 SPDYE3
SPEF2 SPEM1 SPEM2 SPEM3 SPI1 SPINK1 SPINK2 SPIRE2 SPOCD1 SPOUT1 SPPL2B SPSB2 SPTBN1 SPTBN4 SPTSSA SQOR SRA1 SRBD1 SRMS SRPK2 SRR SRSF3 ST18 ST6GALNAC4 ST6GALNAC6
ST7L ST8SIA5 STARD13 STARD3NL STAT6 STC2 STIL STIMATE STK32B STK33 STK38 STK38L STKLD1 STMN3 STMN4 STMND1 STN1 STOML1 STOX2 STRIP1 STRN3 STT3B STX6 SUGP2 SUMF1
SUPT3H SUPT4H1 SURF1 SURF2 SURF4 SURF6 SUSD1 SV2B SVIL SWAP70 SYCE3 SYMPK SYN3 SYNDIG1L SYNE2 SYNE3 SYNGR3 SYNJ2 SYNPO2L SYT13 SYT2 SYTL3 TAC4 TACC2 TACSTD2
TAF3 TAF4 TAFA3 TAL1 TANC1 TANC2 TASOR TBC1D10A TBC1D13 TBC1D21 TBC1D24 TBC1D32 TBC1D5 TBC1D8 TBL3 TBPL1 TBX1 TBX18 TBX2 TBX5 TCEA2 TCF12 TCF19 TCF24 TCF25
TCF7 TCF7L2 TCN2 TCP11L2 TDP1 TDRD10 TDRD7 TEAD1 TEDC2 TEKT2 TENT4B TERT TES TESK2 TET1 TEX15 TEX47 TFAM TFAP2B TFAP2D TFEC TFG TGFB3 TGFBR1 TGFBR3
TGM2 THADA THBS3 THEMIS THRAP3 THSD4 THSD7A THUMPD2 TIGAR TIGD2 TIMM13 TIMP3 TIPE1 TLCD2 TLCD5 TLE3 TLN1 TLR1 TLR6 TLX3 TM4SF20 TM4SF5 TMC7 TMCC1 TMCO1
TMCO6 TMED1 TMEM102 TMEM115 TMEM119 TMEM135 TMEM156 TMEM161A TMEM170A TMEM176A TMEM176B TMEM178A TMEM181 TMEM183A TMEM212 TMEM213 TMEM215 TMEM245 TMEM25 TMEM253 TMEM254 TMEM259 TMEM266 TMEM60 TMEM69
TMEM79 TMEM8B TMEM97 TMOD1 TMPRSS9 TMUB1 TNF TNFAIP1 TNFRSF10A TNFRSF10D TNFRSF11A TNFRSF6B TNFSF12 TNFSF13 TNFSF14 TNKS TNR TNS1 TNXB TOE1 TOMM40 TOP2B TOR4A TOX3 TP53
TP53AIP1 TP53I11 TP53INP1 TPI1 TPM2 TPPP TRA2B TRAPPC11 TRAPPC2B TRAPPC3 TREH TREM2 TREML1 TREML2 TREML4 TRIB2 TRIL TRIM32 TRIM35 TRIM36 TRIM46 TRIM48 TRIM49B TRIM64C TRIM66
TRIM71 TRIM77 TRIOBP TRIP10 TRMT44 TRPM2 TRPM3 TSBP1 TSC2 TSC22D2 TSC22D4 TSGA10IP TSHB TSHR TSPAN10 TSPAN11 TSPAN18 TSPAN2 TSPAN4 TSPEAR TSPO2 TSPOAP1 TSR1 TSTD2 TTBK1
TTC21B TTC28 TTC29 TTC36 TTLL5 TTLL6 TTN TUB TUBB TUBB3 TULP4 TUSC2 TWIST1 TXNRD2 TYK2 TYMP TYMS TYR UAP1 UBE2U UBL4B UBXN8 UCHL3 UCK2 UFL1
UGDH UHRF1 ULK4 UMPS UNC13A UNC13C UNC45A UNC5B UNC5CL UNCX USF2 USP34 USP40 USP5 USP54 USP6NL UTP11 UTP15 VAC14 VAMP4 VARS1 VAV1 VAV2 VCAM1 VCPKMT
VDAC1 VEZT VHLL VIPR2 VMA12 VMAC VMO1 VN1R1 VPS13D VPS33B VPS35L VPS37A VPS41 VPS45 VPS52 VPS9D1 VRK2 VSIR VSTM2A VTI1A VTN VWA7 VWF WASHC3 WDR12
WDR18 WDR38 WDR46 WDR72 WDR75 WDR81 WDSUB1 WHR1 WIPF1 WNK1 WNT2B WNT3 WNT8A WNT9B WRAP53 WRN XBP1 XCL1 XIRP2 XKR5 XKR6 XPR1 YAP1 YES1 YKT6
ZBP1 ZBTB10 ZBTB11 ZBTB12 ZBTB14 ZBTB16 ZBTB34 ZBTB37 ZBTB4 ZBTB43 ZBTB44 ZBTB46 ZBTB7B ZCCHC14 ZCWPW1 ZDHHC12 ZEB2 ZER1 ZFAND1 ZFAND3 ZFHX3 ZFP1 ZFP36L2 ZFP57 ZFP91
ZFPM2 ZGLP1 ZGPAT ZMYM2 ZMYND10 ZMYND8 ZNF17 ZNF212 ZNF219 ZNF276 ZNF280D ZNF282 ZNF304 ZNF318 ZNF335 ZNF366 ZNF384 ZNF398 ZNF408 ZNF414 ZNF419 ZNF460 ZNF474 ZNF516 ZNF541
ZNF543 ZNF547 ZNF548 ZNF598 ZNF638 ZNF652 ZNF664 ZNF697 ZNF74 ZNF746 ZNF749 ZNF772 ZNF774 ZNF777 ZNF778 ZNF783 ZNF804B ZNRD2 ZNRF1 ZSWIM5 ZSWIM8

Set: NERVOUS SYSTEM DISEASE
